# gga-miR-1661

Organism: Gallus gallus
Source: miRDB v6.0
Method: targets predicted by MirTarget, scored from 50 to 100; a score above 80 is most likely real

Predicted targets, score 80 to 90 (65):
ADPRH, AGAP1, ANLN, C5orf24, CBP8L1, CBP8O2A, CBP8Q2A, CCSER2, CDH13, CNOT6, COL4A5, CUL1, DCTD, DDX24, DENND5A, DGKQ, ELK4, ENTPD6, FAM129A, FAM49B, FGL1B, FHL2, FUBP1, GABRA4, GAREM1,
GUCY1A2, HCCS, HIVEP2, HNRNPK, IL13RA1, IPCEF1, KLHL4, KLRM2, LAMA4, LARP1, LOC100857659, LOC771545, LUC7L3, MAFB, MFSD13A, NRSN1, PACC1, PECAM1, PEX13, PIP5K1B, PJA2, PPTC7, PRKRIP1, RAD23B, RBM15,
REEP3, RFNG, RSU1, SEC61A1, SMARCAD1, SNRNP35, TCHP, TMEM263, TMPO, TPK1, TTC39A, UBXN4, UGCG, USP46, ZEB1

Predicted targets, score 90 to 100 (21):
- ANGEL1 (angel homolog 1)
- BAK1 (BCL2 antagonist/killer 1)
- BIRC2 (baculoviral IAP repeat containing 2)
- BRF2 (BRF2 RNA polymerase III transcription initiation factor subunit)
- C1orf198 (C1orf198 homolog)
- CDC37L1 (cell division cycle 37 like 1)
- COMMD8 (COMM domain containing 8)
- CPNE4 (copine 4)
- EIF4H (eukaryotic translation initiation factor 4H)
- GATD3A (glutamine amidotransferase like class 1 domain containing 3A)
- HAO2 (hydroxyacid oxidase 2)
- HNRNPKL (heterogeneous nuclear ribonucleoprotein K like)
- IRF2 (interferon regulatory factor 2)
- LTK (leukocyte receptor tyrosine kinase)
- NRAS (neuroblastoma RAS viral oncogene homolog)
- NUDT4 (nudix hydrolase 4)
- PCMTD1 (protein-L-isoaspartate (D-aspartate) O-methyltransferase domain containing 1)
- PLA2G4A (phospholipase A2 group IVA)
- RAB21 (RAB21, member RAS oncogene family)
- SEC62 (SEC62 homolog, preprotein translocation factor)
- TRMT9B (tRNA methyltransferase 9B (putative))

Transcript models since retired from RefSeq, score 80 or more (61):
XM_004938514, XM_004951023, XM_015275904, XM_015275998, XM_015276157, XM_015276158, XM_015277054, XM_015277926, XM_015277927, XM_015280274, XM_015280276, XM_015280277, XM_015280279, XM_015280285, XM_015280286, XM_015280376, XM_015281666, XM_015282595, XM_015282608, XM_015283870, XM_015284199, XM_015284200, XM_015285152, XM_015287395, XM_015287966,
XM_015287969, XM_015287974, XM_015290307, XM_015290563, XM_015290564, XM_015290565, XM_015290566, XM_015290567, XM_015290568, XM_015290569, XM_015290570, XM_015292522, XM_015293915, XM_015294390, XM_015295412, XM_015295414, XM_015295415, XM_015299184, XM_015299185, XM_015299187, XM_015299188, XM_015299189, XM_015299190, XM_015299191, XM_015299194,
XM_015299196, XM_015299203, XM_015299204, XM_015299210, XM_015300047, XM_015300048, XM_015300424, XM_015302603, XM_015302612, XM_015302642, XM_416924
